Organism: Homo sapiens
Source: Enrichr library Reactome 2022
Set type: genes taking part in a curated pathway
Resource: https://reactome.org/download-data

Genes (10):
BANF1, XRCC4, XRCC6, LIG4, XRCC5, KPNA1, PPIA, HMGA1, PSIP1, SGIP1

Set: Integration Of Provirus R-HSA-162592
